Organism: Mus musculus
Source: Gene Ontology annotations
Aspect: biological process
Evidence codes: IBA biological aspect of ancestor; IDA direct assay; IEA electronic annotation; IMP mutant phenotype; ISO sequence orthology; ISS sequence or structural similarity

Genes annotated directly (11):
- Faxdc2 (fatty acid hydroxylase domain containing 2): involved in, ISO
- Gata2 (GATA binding protein 2): acts upstream of or within, IDA PMID:16254139
- Hmgb2 (high mobility group box 2): involved in, IEA; ISO
- Kdm1a (lysine (K)-specific demethylase 1A): involved in, IMP PMID:17707228
- Mturn (maturin, neural progenitor differentiation regulator homolog (Xenopus)): involved in, IMP PMID:24681962; IBA; IEA; ISO
- Pithd1 (PITH (C-terminal proteasome-interacting domain of thioredoxin-like) domain containing 1): involved in, IMP PMID:25134913; IBA; IEA; ISO
- Rab7b (RAB7B, member RAS oncogene family): involved in, ISS; IEA; ISO
- Rcor1 (REST corepressor 1): involved in, IMP PMID:17707228
- Scin (scinderin): involved in, IEA; ISO
- Tesc (tescalcin): involved in, ISS; ISO
- Thpo (thrombopoietin): involved in, IDA PMID:22128142

GO term: positive regulation of megakaryocyte differentiation
Any process that activates or increases the frequency, rate or extent of megakaryocyte differentiation.
Identifier: GO:0045654
Synonyms: up regulation of megakaryocyte differentiation; up-regulation of megakaryocyte differentiation; upregulation of megakaryocyte differentiation
Parent terms: is a positive regulation of myeloid cell differentiation; is a regulation of megakaryocyte differentiation
Regulates: positively regulates megakaryocyte differentiation
